Transcription factor: NFIC (nuclear factor I C)
Species: Homo sapiens
Database: ChEA3 tissue library, breast
Content: genes co-expressed with the factor in samples of this tissue

Co-expressed genes (300):
PIP5K1C, LTBP3, SIX5, RERE, ATN1, CIC, ZNF865, WDTC1, NCOR2, SORBS3, AHDC1, NISCH, ZDHHC1, LZTS2, CAMTA2, TMEM259, MAP3K6, POLRMT, TNS2, FZR1, MED16, TLE5, DCHS1, BTBD2, SCAMP4,
SPPL2B, MAP1S, RAB11B, SLC27A1, ZNF358, PKD1, PPP1R12C, TLE2, FHIP2B, PRR12, MED25, GRAMD1A, ARHGEF17, PLEKHA4, SHC2, TSC2, MIB2, TNRC18, BBS1, TECPR1, ABHD17A, SELENON, PLEKHH3, PTPN23, SBNO2,
PKD1P6, SKI, MGRN1, PLEKHM2, TUBGCP6, HDAC7, LZTR1, SF3A2, MXRA8, STAT6, SCAF1, ARHGEF40, DMPK, NUCB1, MAU2, ENG, PNPLA2, GLIS2, ZSCAN18, SYMPK, ADGRA2, HDAC5, NCKAP5L, LMF2, MIER2,
LRP3, C1RL, WDR81, INTS1, LTBP4, STAB1, CBX7, CLCN7, TNFRSF14, RNPEPL1, LIMS2, SAMD4B, EFS, MAP2K7, PML, ZMIZ2, SCAP, LAMB2, ARHGEF10L, NFATC4, ZFP36L1, APBB3, PIGQ, ZBTB47, RP11-1212A22.1,
ZNF213, EPN1, GNA11, TAF1C, NOTCH4, CYB5R3, KMT2B, MIDN, FKBP8, TNK2, ZBTB7B, TMEM8B, EMILIN1, ADGRL1, CAPN10, CABIN1, ZBTB7A, TESK1, FAAP100, TYK2, HSPG2, MAP3K11, PARP3, PHRF1, LENG8,
TRIM8, H6PD, BICRA, GAA, TBKBP1, RAB3IL1, WDR6, ARID5A, DMWD, PLD3, MXD4, ECE1, TBC1D17, NOTCH3, AC255361.1, CTIF, SCRN2, HECTD3, WASF2, COL18A1, SUN2, KDM4B, HIC1, ARHGEF25, MAPK8IP3,
ARVCF, PLXNB1, NUMA1, COL6A1, ECHDC2, ZC3H3, ADAMTS10, COL6A2, DENND2B, FBRSL1, NFIX, SNRNP70, LMOD1, OSBPL5, FES, FLYWCH1, MYO15B, TSPOAP1, RFNG, RP11-958N24.1, TRMT2A, CTBP1, PALD1, RALGDS, ADCY4,
TGFB1I1, NFIA, SYNPO, RASIP1, VAMP2, EML3, FIZ1, MED12, MEGF6, HDAC10, FOXP4, DLL4, WIZ, GGA1, ASAP3, TPCN1, PAK4, CLASRP, RP11-949J7.8, AEBP1, ATP13A1, PDGFRB, ZYX, TAB1, PRAG1,
PACS2, RHOT2, ANO8, RAI2, MLLT6, FCGRT, TEAD3, IDUA, SLC22A17, CRIP2, ACAP3, MLLT1, SMARCD3, SYNGAP1, WDR13, R3HDM2, SLC12A7, MEF2D, CNKSR1, RP11-514P8.6, SRRM2, SNAPC4, RUSF1, TCIRG1, D2HGDH,
CRTC3, NRBP2, APBB1, ARHGAP1, NUMBL, HPS1, WDR24, ZSWIM4, EFEMP2, PHLDB1, PKD1P1, TIE1, PNPLA7, TRIM56, UBALD1, CYGB, JMJD7-PLA2G4B, SLC38A10, SLC49A3, MAN2C1, ACTA2, FBXW4, LMF1, FLT4, PRR36,
PLVAP, ATP13A2, SSBP4, NR4A1, TNRC6C, TMCO4, LRP1, SGSH, CICP14, PPP6R2, ANAPC2, DUSP8, AP3D1, HDAC6, HSPA12B, AL513122.2, NBL1, MAFK, CROCC, NEURL4, CPLX1, TRIOBP, LRCH4, PPAN-P2RY11, SGSM3,
DOCK6, SLC12A4, ARMC5, FASTK, PICK1, MYH11, AC138969.4, BET1L, PIDD1, AGAP3, PALM, FBXO46, SIDT2, WASH2P, TP53I11, SH2D3C, AL049829.1, TMEM204, AP2A2, RTEL1-TNFRSF6B, IRF2BP1, AQP1, VWA1, LRP5, BHLHE40
